Phenotype: premature mitotic G1/S phase transition
Species: Schizosaccharomyces pombe
Database: PomBase single-locus phenotype annotations
Description: A cellular process phenotype in which progression through the G1/S transition of the mitotic cell cycle begins earlier than normal.
Identifier: FYPO:0000398
Synonyms: advanced mitotic G1/S phase transition during vegetative growth; premature cell cycle progression through mitotic G1/S phase transition; premature G1/S phase transition during mitotic cell cycle; premature mitotic G1/S phase transition during vegetative growth; premature mitotic G1/S transition
Parent terms: is a abnormal mitotic G1/S phase transition
Child terms with annotated genes: premature mitotic G1/S phase transition during cellular response to hydrogen peroxide (1)

Genes whose perturbation gives this phenotype (3):
- rad3 (ATR checkpoint kinase Rad3): rad3delta (deletion, Flow cytometry data) PMID:29720710
- rum1 (CDK inhibitor Rum1): rum1delta (deletion, Particle size and count assay) PMID:8121488
- mrc1 (claspin): mrc1delta (deletion, Flow cytometry data) PMID:21518960

Further genes annotated to more specific terms (1):
gcn2
